# PMID23312943C21

Organism: Homo sapiens
Source: Probes & Drugs

Targets (38):
- CDK2 (cyclin dependent kinase 2): biochemical pActivity 5.94
- EGFR (epidermal growth factor receptor): biochemical pActivity 6.23
- CLK1 (CDC like kinase 1): biochemical pActivity 5.79
- EPHA2 (EPH receptor A2): biochemical pActivity 5.61
- MARK1 (microtubule affinity regulating kinase 1): biochemical pActivity 5.83
- MAPKAPK2 (MAPK activated protein kinase 2): biochemical pActivity 4.73
- CSNK2B (casein kinase 2 beta): biochemical pActivity 5.12
- CCNA2 (cyclin A2): biochemical pActivity 5.94
- CHEK2 (checkpoint kinase 2): biochemical pActivity 5.1
- CSNK1D (casein kinase 1 delta): biochemical pActivity 6.96
- INSR (insulin receptor): biochemical pActivity 5.21
- CDK6 (cyclin dependent kinase 6): biochemical pActivity 4.52
- IKBKE (inhibitor of nuclear factor kappa B kinase subunit epsilon): biochemical pActivity 4.52
- LCK (LCK proto-oncogene, Src family tyrosine kinase): biochemical pActivity 6.66
- MAPK1 (mitogen-activated protein kinase 1): biochemical pActivity 4.52
- BTK (Bruton tyrosine kinase): biochemical pActivity 6.02
- MAP3K9 (mitogen-activated protein kinase kinase kinase 9): biochemical pActivity 6.8
- FGFR1 (fibroblast growth factor receptor 1): biochemical pActivity 5.77
- ABL1 (ABL proto-oncogene 1, non-receptor tyrosine kinase): biochemical pActivity 6.09
- STK3 (serine/threonine kinase 3): biochemical pActivity 6.33
- CCNA1 (cyclin A1): biochemical pActivity 5.94
- CHEK1 (checkpoint kinase 1): biochemical pActivity 5.86
- IKBKB (inhibitor of nuclear factor kappa B kinase subunit beta): biochemical pActivity 4.52
- SELP (selectin P): biochemical pActivity 6.0
- NEK2 (NIMA related kinase 2): biochemical pActivity 5.6
- CCND3 (cyclin D3): biochemical pActivity 4.52
- STK26 (serine/threonine kinase 26): biochemical pActivity 5.42
- MYLK2 (myosin light chain kinase 2): biochemical pActivity 5.31
- TYRO3 (TYRO3 protein tyrosine kinase): inhibitor; biochemical pActivity 9.15
- PAK4 (p21 (RAC1) activated kinase 4): biochemical pActivity 5.24
- JAK3 (Janus kinase 3): biochemical pActivity 5.28
- MAP4K4 (mitogen-activated protein kinase kinase kinase kinase 4): inhibitor; biochemical pActivity 7.74
- CSNK2A1 (casein kinase 2 alpha 1): biochemical pActivity 5.12
- GSK3B (glycogen synthase kinase 3 beta): biochemical pActivity 5.11
- AKT1 (AKT serine/threonine kinase 1): biochemical pActivity 5.51
- CSNK2A2 (casein kinase 2 alpha 2): biochemical pActivity 5.12
- AURKA (aurora kinase A): biochemical pActivity 5.81
- CAMK1 (calcium/calmodulin dependent protein kinase I): biochemical pActivity 5.41
